Set: PMC7369945 F1
Species: Homo sapiens
Database: Enrichr library PFOCR Pathways 2023
Study: PMC7369945
Set type: genes read from a pathway figure of a published paper
Resource: https://pfocr.wikipathways.org/

Genes (12):
- CYP11B1 (cytochrome P450 family 11 subfamily B member 1)
- CYP21A1
- AKR1C18
- AKR1C3 (aldo-keto reductase family 1 member C3)
- CYP11B2 (cytochrome P450 family 11 subfamily B member 2)
- HSD11B1 (hydroxysteroid 11-beta dehydrogenase 1)
- CYP21A2 (cytochrome P450 family 21 subfamily A member 2)
- HSD3B2 (hydroxy-delta-5-steroid dehydrogenase, 3 beta- and steroid delta-isomerase 2)
- HSD17B6 (hydroxysteroid 17-beta dehydrogenase 6)
- CYP17A1 (cytochrome P450 family 17 subfamily A member 1)
- HSD3B1 (hydroxy-delta-5-steroid dehydrogenase, 3 beta- and steroid delta-isomerase 1)
- HSD17B3 (hydroxysteroid 17-beta dehydrogenase 3)
